# Dengue Shock Syndrome

Organism: Homo sapiens
Source: miEAA, HMDD precursor

microRNAs (1):
hsa-let-7e
